Structure: secondary tracheal branch
Species: Drosophila melanogaster
Database: Alliance of Genome Resources curated wild-type expression
Description: Trachea formed by a single tracheolar cell folded back on itself and making an auto-cellular junction to form a tube. Secondary trachea first begin to form in the embryo during stage 13.
Identifier: FBbt:00007471
Synonyms: secondary branch; secondary trachea
Parent terms: is a pupal tracheal section; is a tracheal branch; part of tracheolar cell

Genes expressed here (4):
- btl (breathless): (third instar larval stage, immunohistochemistry) PMID:10705444
- Nach (nach): (embryonic stage 17, RNA in situ) PMID:12571352; (larval stage, in situ reporter) PMID:12571352
- Oamb (Octopamine receptor in mushroom bodies): (third instar larval stage, in situ reporter) PMID:25743690
- ppk11 (pickpocket 11): (embryonic stage 17, RNA in situ) PMID:12571352; (larval stage, in situ reporter) PMID:12571352
